Gene set: Regulation of Macrophage Chemotaxis (GO:0010758)
Species: Homo sapiens
Database: Enrichr library GO Biological Process 2026
Set type: genes annotated to a Gene Ontology biological process
Resource: http://www.geneontology.org/

Genes (22):
- AKIRIN1 (akirin 1)
- C5 (complement C5)
- CCL2 (C-C motif chemokine ligand 2)
- CCL5 (C-C motif chemokine ligand 5)
- CMKLR1 (chemerin chemokine-like receptor 1)
- CSF1 (colony stimulating factor 1)
- CSF1R (colony stimulating factor 1 receptor)
- CXCL17 (C-X-C motif chemokine ligand 17)
- DDT (D-dopachrome tautomerase)
- IL34 (interleukin 34)
- MAPK1 (mitogen-activated protein kinase 1)
- MAPK3 (mitogen-activated protein kinase 3)
- MDK (midkine)
- MIF (macrophage migration inhibitory factor)
- MSTN (myostatin)
- MTUS1 (microtubule associated scaffold protein 1)
- PTK2 (protein tyrosine kinase 2)
- PTK2B (protein tyrosine kinase 2 beta)
- RARRES2 (retinoic acid receptor responder 2)
- SLAMF8 (SLAM family member 8)
- STAP1 (signal transducing adaptor family member 1)
- THBS1 (thrombospondin 1)
